ZIM3 (zinc finger imprinted 3)
Homo sapiens, ChEA3 tissue library, endocrine glands

Content: genes co-expressed with the factor in samples of this tissue

Co-expressed genes (300):
RP11-153M3.1, ELAVL2, RP11-824M15.3, RP11-144L1.8, RP11-24H1.1, IZUMO1, RPL5P23, AC079834.1, RPL17P33, GTF2H5, GLRA3, RPL5P3, HSP90AA4P, RPS26P13, RPL5P29, WDR83, RP11-941H19.2, RPS7P11, PPIAP13, RPL10AP2, H3-5, TLCD3B, MOBP, RP11-190C22.1, KASH5,
RPS3AP49, RP11-204K16.1, AL354828.1, GAPDHP38, RP11-36C20.1, AC009413.2, RPL18AP16, ADCK5, EEF1A1P30, RPL4P1, RP11-346C16.4, EEF1A1P17, RPL23AP58, CTD-2267D19.4, RP4-706A16.3, MYL6P5, RPL21P39, FAM229B, RPL5P24, RP11-566K19.12, HSPD1P1, RP11-111M22.2, NRG4, RPL32P9, RP11-247I13.3,
RANGRF, RP11-264F23.1, RP1-34L19.1, RPS17P5, RP11-722G7.1, RP11-217O12.1, HSPA8P1, RPL39P5, RP11-92K2.2, HSPB1P2, TRAPPC2, RPL17P50, EEF1A1P1, TRAPPC2B, RPS15AP1, FKBP1C, ATP5MC2P4, RPLP1P11, CFAP251, RPL3P8, MRPS36P1, GAPDHP23, GOT2P3, SOD1P3, RPL3P3,
RP11-401L13.4, CABP7, AIPL1, RP11-627K11.1, RPSAP61, RBBP4P4, KNL1, BUB1B, RP11-115A15.2, HSPD1P5, RP11-120J4.1, RP11-436J20.1, ZMAT5, RP11-771F20.1, CYP4F3, RPL36AP51, RPL31P28, UQCR11, MOGAT3, RP5-1198O20.5, RP11-977G19.10, GAPDHP64, CATIP, PPOX, RP11-630I5.1,
RP11-405L18.4, RP13-585F24.1, FUT6, ATP5F1BP1, ZP3, VENTX, CDH26, HIF3A, RPS6P25, APOOL, BEX1, LLNLF-187D8.1, RPL13AP3, MKRN9P, RP3-403A15.1, AKR1B1P2, RPS3AP41, AKR1B1P4, LRRC4C, FHIT, G6PC1, RP11-766H1.1, TPT1P9, GAPDHP21, CHCHD2P2,
ATP6AP1L, DACH1, ESRRB, KMO, ANO7, RBBP4P5, GCNA, ONECUT3, DNAJC28, PDCD4, RBBP4P1, RP4-575N6.2, RPL21P43, GAPDHP40, RPS10P5, MAP1LC3C, HSPE1P6, EEF1A1P31, RPL7AP11, UBTFL11, RP11-79L9.2, ZBTB8A, STK31, LRRC37A13P, H2AZP1,
RPL35P1, HMGN1P35, RP11-369G6.2, AC140076.1, RPS18P13, MRPL57, KAT7, RGS22, AC021016.7, PRRG3, ST8SIA1, HNF4A, MARCHF6, RP11-391L3.5, CTD-2194F4.2, PLD5, RP11-79E3.1, KCNJ15, AC000367.1, ARL16, B3GAT2, NTHL1, DNAH3, MRPL39, IAH1,
HSPE1P8, MAEL, FRG1, FGF23, HMGN1P14, RPL18P13, EEF1A1P34, GSTT2, FOXP3, RP11-183G22.1, CHCHD2P8, TRUB2, DIS3L, ELOBP2, RPL7P26, RP11-137N23.1, GAPDHP61, SULT2B1, MRPS28, NDUFA7, BTN3A2, TIMM8B, RP11-889L3.4, RPL19P21, ATP5MC2P1,
NMUR1, CYP2C19, ATP5MGP3, RBP1, TEKT3, BMPR1B, TRAPPC2L, RP11-373E16.1, RBM20, RPL13P6, RP11-1109M24.14, RPS6KL1, ECE2, GAPDHP2, SLC25A35, RANP1, TMPRSS12, CASP14, LMOD3, TBCAP1, RP11-680E19.1, NPM1P4, TUBB8P9, RPL5P28, CTB-162E12.1,
RPL24P2, ATP8B3, SLC3A1, STRADBP1, GMFB, PPIAP2, RP11-415K20.1, AC005086.2, ZNF302, RP11-84O12.2, NDUFB11, HNRNPKP2, TUFMP1, RPSAP3, TAT, PGAM1P2, AC016734.2, DDX4, HSCB, SPATA4, BNIP3P28, CHCHD2P7, ARHGEF39, RPL23AP15, C7orf25,
RPL29P28, RNF122, GAPDHP63, SV2C, NCALD, RP1-292B18.1, KCNJ2, DMRT1, FUT9, FTH1P7, RP11-832N8.1, GAPDHP44, RPS19P3, GSTA12P, STK33P1, AC010733.5, RPL13AP7, RP11-736N17.11, RP11-14K2.1, EEF1A1P28, MTCO1P45, HAUS3, RP11-43P5.1, EME1, RAB6C-AS1,
RPS10P14, BUB3P1, SLC28A2, SMIM31, BCRP1, TCL1B, HMGN2P36, LDHAP4, RPS2P55, RP11-570L14.1, HEPACAM, RP11-81A1.3, ITPRIPL1, ELOVL3, CDK20, FDPSP5, RBFOX3, RASGEF1B, SLC22A9, RP3-499B10.3, RP11-694O4.1, SLC25A5P3, LEKR1, MYOG, KLRK1
